# KLF16 (KLF transcription factor 16) (part 2 of 4)

Organism: Homo sapiens
Source: GTRD 20.06
Method: at least one ChIP-seq meta-cluster of the factor in the promoter, -1000 to +100 bp from the transcription start site

Bound genes, continued:
GTPBP1, AC073263.2, FLJ30679, AC004771.3, JMJD4, RNU7-27P, GDF9, FOSL1, ZNF76, E2F3, MON2, RNU6-433P, CRACD, RGS5, CRYBB2P1, GALNT11, APH1A, HSD17B11, PRPF18, RIOX1, COMMD1, AC026458.2, KLC2, H2AZ2-DT, MDH2,
IGSF23, SEMA3B, HNRNPH1, GCC2, FXN, ZNF211, C2orf92, ENSG00000225506, KDM3A, CCDC142, TM4SF1, NUP58, TMEM131, CDR2L, ZNF234, POLD3, ZNF23, SUB1, RNU11, EIF3B, STAMBP, FSCN1, RTBDN-AS1, NTMT1, SCARA5,
AKR7A2, IQCE, VPS39, CEP170, ENSG00000254979, CITED2, NR2F6, KCTD18, TCF7, ZNF521, CA11, ODAD1, VTN, COX8A, CA8, TADA3, TSPAN32, TRERF1, GOLPH3, RCC1, KLHDC4, CA5BP1, GTF3C2-AS2, ARFIP1, LINC00620,
EXPH5, AL645941.1, NCK1-DT, PWP2, TEX14, AC233992.1, ZC3H6, ENSG00000214369, PPP1R3E, CGB1, ADGRB3, ZNF709, APOF, RNU6-237P, HSPA4L, TRAPPC5, MTHFSD, TEPSIN, ENSG00000277524, CECR2, RNASEH2B, LGALS2, DLG3, NIPA1, FTL,
ATP1A1-AS1, PARP16, DHX34, CCDC144A, AL109945.1, ENSG00000234535, AP000944.1, RABEP1, EGR2, PITHD1, TRIM32, ENSG00000261459, ELMOD2, FKTN-AS1, RNF41, ENSG00000246982, DPAGT1, AC243967.3, B3GALT9, ADGB, RABAC1, ZNF107, ATXN7, SLC33A1, ATR,
EPB41L5, TMEM169, ENSG00000224043, CLPTM1, NAPG, NGEF, AFG3L2, LINC03050, ENSG00000282995, TMEM135, ENSG00000232909, CYP2W1, ENSG00000224311, RNF168, MSH2, SMARCD1, ITGB1BP1, TSPYL1, C8orf76, ARFGEF1, CCNT2, SLC35D1, ENSG00000259288, AC010907.2, SLC9A8,
MIR4690, FCHO2, HMGN1P32, BRSK2, GTF2H1, PPFIA1, CKS2, MCEE, KCNH4, AP002761.4, ENSG00000255568, AC121761.2, AC100835.1, ENSG00000267334, HPCAL1, ANKRD2, PMEL, EPM2A, CRYZ, ZFAND1, PRDM11, C12orf57, USP34, ENSG00000269307, PTPRG-AS1,
LINC02733, LCORL, NT5DC4, ZNF264, POLR1G, ACD, MBD1, ADGRG6, AC016738.1, ENSG00000255517, GDE1, MIR4999, PDXDC2P, POU3F1, NUDC, SLF2, BYSL, ITGAV, PCNP, PARGP1, ENSG00000246889, ABCD3, LSM5, DMAC2L, BAZ1B,
SNX17, TRAPPC14, FBXO34, HPS3, AC012313.7, TOB2, PAAF1, ZNF398, SIRT1, ENSG00000264668, BMP2K, TMEM260, COXFA4, SLC39A3, ENSG00000237166, NLRC4, YIPF3, ATXN3, RPL23AP8, SCIRT, LOX, NFAT5, TRIM13, SNUPN, TRAM2,
EMC2, NRM, ENSG00000259709, RABEP2, DEF8, TCAM1P, PPP1R8, RN7SL209P, MTARC1, RNH1, ATP1A1, KIAA1586, ADGRF3, PFDN2, ENSG00000223398, UBE2E3, MGAT4B, TP53INP1, AL392086.1, KPNA6, CASKIN2, TCIRG1, CLNS1A, ARL6IP4, ATP5PF,
B9D1, MAP3K7, ENSG00000203441, TRMT61B, ATG16L1, FAABTP, BCL2, PHPT1, AC112484.1, PIDD1, MRPS24, IFI30, MIRLET7IHG, OPA1, SCAI, ACBD4, PDIA3, SLC39A9, GABRE, HID1, SGPL1, BSDC1, MED6, ARGLU1, ZNF780B,
PGLS-DT, ENSG00000267228, ROCK2, SCNN1G, EHBP1L1, TRG-AS1, KLHDC8A, LIG3, ENSG00000260608, APOH, ITGB1, AC025262.1, GNAL, ENSG00000258457, LINC00853, RAB10, ENSG00000259424, EAF2, ST6GALNAC6, LOC124900217, NUCKS1, EXOC1, ANKEF1, MYORG, ZNF414,
IQCK, FBXO30, AP003119.3, CCDC102B, CUL9, CCZ1B, ACBD3, ZNF337, ATG5, RPL7A, ZFYVE16, WASHC2C, ENSG00000261002, PICALM, CCNT1, SH3BP1, ACOT13, ENSG00000247317, RPS11, MYL4, KCTD2, FOXA3, LOC105371083, EOGT, ZNF778-DT,
NEDD9, WASL-DT, MIR194-2HG, SLC25A21, COA1, MAP2K2, MYO9B, ZNF680, BRD3OS, DANCR, NKX2-1, INF2, PLEKHO2, HIVEP3, ENSG00000225138, DYRK1A, ETNK1, ENSG00000228616, ENSG00000177418, TSC1, ENSG00000279859, ZNF561, ZDHHC8, DLGAP4, APRT,
RASIP1, CHRAC1, LONP2, KARS1, ENSG00000259867, HEY2-AS1, SKIL, TMEM51, NOL6, SH2B1, AL121906.1, TRIP6, PAFAH2, NUP43, SHISA5, RNF8, OGDH, SNTG1, AC073957.1, SLC10A7, ENSG00000259943, AC005828.4, PIN4, DUSP11, MPDU1,
FLG-AS1, ENSG00000264093, ENSG00000268061, ENSG00000273654, SALL2, COX15, AFF1, PRKCD, ZNF620, LSM2, DOCK6, PHACTR2, TRCR1, ERMARD, XPO5, TIMM23B, GNAI2, LINC01569, PI4KA, LINC02193, CNTN2, ENSG00000237643, CTDSPL, MIR1538, RASSF7,
GTF2H5, TRAF4, SLC41A2, AC010761.5, ENSG00000278922, GEMIN7, PCBP2, PEX5L, TPI1P2, SEZ6, VTRNA1-1, AREL1, RPH3AL, GPN2, SDC2, HLTF, GPC2, TUBGCP3, ENSG00000223782, LOC102724023, SEC24D, DYNLT3, TEX53, GRAMD1B, C5orf34,
SMAD7, BFSP1, FPGT-TNNI3K, LEMD3, SMPD2, ENSG00000250496, HNRNPK, CTIF, AC114956.1, DCTN1, TOP1MT, PREX1, TDRG1, DCXR-DT, FHL2, SMTN, CCDC175, CDC5L, HELZ, MIR3928, CYP4F3, ENSG00000277602, DUSP22, RN7SKP168, SETBP1,
SNX25, ENSG00000245910, ENSG00000197536, ZNF106, ENSG00000268643, CDC73, EIF3E, PSMD14, FAM20B, LOC124900179, NAGLU, ESAM, ENSG00000228791, ENSG00000119812, RN7SL688P, CEP135, ZNF384, CDC42, NDFIP2, DEGS1, MARCHF10, ENSG00000239969, ALG9, TXNDC5, STMP1,
ENSG00000220804, DDR1, APOO, SSTR5-AS1, SWI5, LINC01145, XXYLT1, AC097358.2, ARMC9, NHSL1, GMEB2, NFE2, RPS3A, DENND2B, TANK, CKB, TPRG1L, MIR762HG, ENSG00000278013, ENSG00000251569, INHBE, TMEM105, CSK, SNRPG, NAGPA,
PRKD2, INPP5K, THUMPD1, UBE2V1, B3GNT8, ZSWIM7, ENSG00000254363, UNC13A, PMPCA, CHFR, LOC127814295, CCT7, BEX3, ENSG00000256464, PTK2, BET1L, MNT, ENSG00000227702, ANKRD36C, ZNF764, ENSG00000254610, PRKAB1, ARSB, FZD4-DT, GRN,
NUDT6, HNRNPD, B4GALT3, YBX3, GPS1, APBA3, PRPF38A, PHIP, ZBTB49, FKRP, IQSEC1, RPL39, BACC1, LSP1P4, LINC02980, GBX1, GABARAP, SSBP4, IER3IP1, GYPE, RFK, H3C9P, ATXN2L, TINAGL1, GDAP2,
CAPN7, ZKSCAN8, UTRN, AC067930.1, DAND5, SLC8A2, PFKM, ENSG00000269038, ENSG00000256164, CDK12, CXXC5-AS1, EXOC3L2, SLC25A20, RPL37A, ZNF407, LINC03143, RAF1, FBH1, TIGD4, TBX15, PARN, DCLK1, SCYL1, MAT2A, ENSG00000225914,
RRP8, C21orf91, SHQ1, ENSG00000273270, SRXN1, LOC100131496, PIP5KL1, ENSG00000238123, HAPSTR1, AC063962.1, MRPL12, ENSG00000245904, ZNF805, BCDIN3D-AS1, AC011466.3, ENSG00000258777, PLCG1-AS1, ZNF91, RAB40C, CHRNA7, AC138932.2, RPL12, DMAP1, EXD1, LOC100507250,
LENG9, TADA1, NTAQ1, GLMP, TRPC2, MRM3, CD300LG, FBXO27, ZNF692, NFKBIZ, ENSG00000225880, YIPF7, UGP2, FKBP4, REEP5, ATAD2, ANKRD28, ZNF45, HDHD5-AS1, PLAA, TNPO1, ENSG00000267676, AC106874.1, RAP2A, TRIM2,
GEMIN8, RNVU1-4, HNRNPUL2-BSCL2, RPL19, HERC5, ENSG00000283590, PSMD7, SMAD3, UFSP2, NPR3, PPIA, HAP1, LZTFL1, PDCD11, GSN, ENSG00000237126, MASP1, MED15P9, CHCT1, REEP4, ACTR3, RC3H2, RAP2C-AS1, ENSG00000224321, ZFP28,
TEX10, CLIC1, MIR3142HG, FBXO6, AP001412.1, SMAP2, DIAPH1-AS1, PPWD1, ENSG00000271741, ZNF789, NICN1, LTV1, ELP3, C5, MON1A, THAP4, ABI2, GTF3C5, TSPAN4, BHLHE40, TYW5, DPF1, PURPL, ESYT3, THUMPD3-AS1,
CLDN6, MMP25, ITGA6, MIER1, EGLN1, PRKCSH, CDC42EP4, USP11, RNU5E-4P, C1GALT1C1L, LOC101929609, TCEA1, COG2, CHCHD7, DUSP3, TMA16, CDKN2D, WTIP, KRTAP3-1, AC079305.3, ACTB, AIG1, AC104123.1, IER5L, NRN1L,
ARL2-SNX15, MAP3K5, IQCN, ZNF146, ENSG00000238221, RPUSD4, FRG1CP, TAF1C, VEPH1, ENSG00000271616, RTN4R, TDG, NFKBIB, NGRN, SPDYC, HAPLN1, AC005786.2, MBTPS1, EIF1B, MIR760, AL513165.1, EDRF1, YIF1A, RMND5B, TP53TG1,
ELOVL2, GUCD1, PITX3, KIFC3, SLC44A2, CASC11, MPHOSPH9, FBXO15, MAN2C1, SERPINF2, SYDE2, ENSG00000215838, RAPGEF3, UBL5, POLR2B, NOTCH2NLA, ZDHHC18, DIS3L2, LINC01820, COX20, SCAPER, TAF4, ENSG00000263212, VPS13C, ATP8B3,
PSMD14-DT, TBCK, ADGRG1, AAGAB, C3, TUBGCP6, CCL20, LSM10, ZBTB33, SAMD13, COIL, TLCD3B, TMEM179, ENSG00000280194, SYS1-DBNDD2, PRXL2B, FMNL1, PDLIM5, USP44, KLHDC10, MMUT, SNORD42B, TP53I13, PGM2L1, KDM1A,
FAM43A, ENSG00000256100, LINC01623, ITPR1-DT, KCNQ1OT1, ETS2, PKP2, ENSG00000260219, MICA-AS1, TTC31, VTRNA1-3, SCAT8, HOXA4, GARRE1, C20orf203, STIL, RABGAP1L-DT, PPP1R2, DBIL5P, SNORD55, CIB1, MIR7-3, ENSG00000206549, RACK1, MRPS23,
GALT, EFNB3, NBN, PSMG4, TCAIM, NUCB2, PPP2R5A, MAPK6, UNC45A, RNU6-1216P, ENSG00000215110, CCDC42, PPP1R12C, AL645608.8, CNTD1, INTS7, ENSG00000233038, WDR26, METTL1, FCHO1, ADAMTS3, MAGOH-DT, AP001453.1, AC087362.1, RAB5IF,
AC022400.4, EHD1, RYK, THNSL1, RMP64, RNVU1-2, LONRF3, PPIL4, AC013762.1, HAX1, POLD2, CCDC162P, H2AC8, AL033528.2, PTPRN, GRIN1, GFAP, CREM, AC100778.3, GNAS, RNF13, MATCAP2, ENSG00000213946, SLC7A11, AC009093.4,
TMEM131L, MCL1, NOC4L, PAXBP1, ORMDL1, GPKOW, ENSG00000228624, LARS2, LEF1, PPM1D, MRPL58, DOC2A, ARL14EP, SLC39A8, PARD6G-AS1, GP1BB, PPIH, RASGRP3, BRIX1, NSMCE3, MRPL35, SS18L1, ASXL3, ENSG00000258728, ACAA1,
DPP9, KDELR1, CDK11A, SFMBT1, ENSG00000260475, MIR3189, GNA12, GRIA2, CDH24, FP565171.1, CNTNAP5, PLCG1, ZNF350, ENSG00000233720, PMS1, SSU72-AS1, SEPTIN1, LYRM7, GSR, MS4A6A, ADAM9, RPTOR, HOXC5, ZNF274, SRRD,
SIKE1, RN7SL75P, TM9SF3, LINGO1, LARP6, DDX59-AS1, VTRNA1-2, CNOT6L, PTOV1, THAP8, ENSG00000240667, WRAP53, ZNF219, HNF4A, TXNDC11, ABHD11, LOC107985020, SPRY4, YWHAG, ZFTA, RNF213, GPR107, TMEM192, PSD2-AS1, TMCC3,
POLG, TGS1, LEF1-AS1, APBA1, DOCK11, CANT1, SFXN4, PPP4R3B, RBM4B, SAMD11, SLC2A4, SERF2, BECN1, GPX4, BCAS4, ARHGAP12, SOX13, IQCB1, EIF2D, MIEF1, RFESD, RIPK1, MLLT10, LINC03146, MIR4449,
SNORA24, ARID2, CFLAR, AC120024.1, RRP1, LONRF1, AL109811.4, ENSG00000231909, MAD2L2, MARCHF8, RBBP5, DCUN1D4, CFAP20, AF241728.1, RPAP3, LNX2, MOB4, ZNF3, ADCY6, ENSG00000272438, ENSG00000243300, PDIA4, GTPBP8, SNHG10, NDUFB5,
STRIP1, ZSWIM4, IQGAP2, TMC4, SCAF8, HDAC4-AS1, AFAP1, ESS2, ENSG00000236848, IKZF3, ARPC1B, SPON2, GGT1, ENSG00000248996, IST1, ZC3H18, GPT, AL139035.1, LMTK2, LOC124904478, JPT2, PLAU, CP, ITSN1, TAX1BP1-AS1,
TFAM, PKMYT1, MUTYH, ESYT1, NFKBIL1, USP54, MDM4, GRIFIN, ENSG00000235494, DSN1, SNX29, PDK4, SLC6A19, AC074032.1, GDF15, AC079801.1, PNPLA6, LIMD1, IL1RN, GDI2, TMEM25, LRP4, OBSCN-AS1, BBC3, STEAP2,
ENSG00000271361, RPL37, PRPF6, PARPBP, DDX1, MTHFR, ENSG00000260657, MORC4, DGKD, ENSG00000277782, ENSG00000273257, ANP32B, ENSG00000188002, LOC101928893, AK4, VPS45, CSTPP1, TRAF1, EMC9, ATP5PO, PURB, ZNF281, COTL1, MAGI1, AC015912.3,
ODC1, AC084018.1, MIB1, AHCYL2, RIPOR3, BNIP1, ENSG00000279066, SYCE2, DLST, HJV, CISTR, ANKRD13D, TXNDC17, MTSS2, HNRNPH3, SNORD48, NEMP1, ZNF329, LOC124906346, TRIM6, ABHD8, RANGAP1, SLC9B2, PLCXD1, LOC101927702,
BLOC1S2, HIC1, AC091736.1, TNRC6A, C1QBP, PCGF1, POLR2C, CA5A, AC116036.2, AC092720.1, SMC1A, MIR3913-1, CARMIL2, ADGRG3, CLSPN, GGA1, ENSG00000258465, AC068831.6, ICA1, THADA, ZMPSTE24, PLA2G4D, SCN2A, ABCF1, DISC1,
MVB12B, ENSG00000233396, SCARNA16, ENSG00000235354, SRSF7, UGGT2, TRNAU1AP, RIF1, PPARGC1A, SLC45A4, CXCL2, ZNF253, AKAP1-DT, AP005137.2, VKORC1, NLE1, CHKA, HOXD10, CHD1L, ERG28, TDRD7, ECE1, RPS13, LEFTY1, TSEN54,
UBR4, STAU1, AP001893.3, SLC12A5, SLU7, COA4, OS9, PKD1P6, FAM219B, HCG27, ENSG00000231840, PPEF1, RNVU1-3, RNVU1-14, WDR20, POLR2I, H4C3, FAM86C2P, UGT2B10, ERN1, CPPED1, HEATR4, CEP55, SETD5, ABHD16A,
ZCWPW2, ENSG00000249572, UBE4A, RMI2, KIF22, ASGR1, LOC124904795, ABCC2, RIMOC1, WDR41, STK25, CPEB4, MPND, TMPO-AS1, ZNF570, ENSG00000236816, ATP5MF-PTCD1, TJP3, AASDH, STN1, AMBRA1, PIGU, PIP5K1B, RFC1, SYNPO2,
SRSF2, MIR17HG, JUN, ENSG00000278400, ZNF836, YWHAE, AC015795.1, ZNF408, CES2, PNPLA2, ENSG00000231188, BET1, MGST2, TSC22D4, YIPF2, FAM227A, ENSG00000267986, GNPTG, ENSG00000254067, ENSG00000197943, DTWD2, JOSD2, LOXL1-AS1, CCHCR1, SLC67A2,
GID8, C16orf46, AP001107.5, THAP3, TGM2, LINC02870, AC004156.1, AC008592.2, SLC25A32, ZNF112, COPS5, CRTAM, ENSG00000236056, ELL, GFER, NEURL2, SLX9, ENSG00000105889, FRY, PSMD8, PABIR1, ZNF850-DT, AL161785.3, RORA, ENSG00000259235,
LOC105371773, HIPK1-AS1, AVIL, KAZALD1, TPM1, HSF4, TENM3, FDXACB1, DNAJC1, MROCKI, TRPV2, BCR, MIR9-3HG, EBF4, SCD, RILP, LOC124906892, HMX3, PDE4D-AS1, MIR6781, ENSG00000259522, ZNF101, ENSG00000258325, ZNF277, LOC124900228,
ENSG00000232445, MSL3, DNAJC9-AS1, DGCR6L, CNOT9, DPH5, NDUFB7, UBXN8, SLC5A3, ZNF140, FAM234A, KRIT1, ADNP, TM9SF2, NEU3, NQO1, IKZF5, KLHDC9, ATF6, ATP6V0A1, PSENEN, ENSG00000283620, TRAJ23, ENSG00000263293, LOC124900372,
FABP1, GNB2, AC118553.1, VPS26C, PITPNM3, ATRX, RAP2B, CPLANE2, PPM1H, MGAT4A, KCNS2, MOK, LINC02482, GAS2L3, DENND3, ENSG00000265451, HROB, DENR, FKBP3, H2BC5, LINC00933, WDFY2, PTPN23-DT, AC133919.1, LSM11,
ADCK5, PEX3, GSKIP, PSMG3, EML6, EEF2KMT, STXBP5L, NSUN3, PDK1, LINC01484, GNB1-DT, MAP2K5, LINC02361, DYNC2I2, RINT1, SYVN1, ENSG00000270705, ACACA, ZNF775, ENSG00000254692, MEF2A, FAHD1, BPTF, UBA1, DCTN5,
GAD1, AGA, DKKL1, FUNDC2, RND2, SWT1, TMEM63B, DYNC2H1, TRAIP, TMEM127, CCAR2, AC010654.1, N4BP2, YWHAQ, IQGAP3, RMND5A, STK17A, HK1, BZW2, ANKIB1, NCBP1, VPS53, ABHD14B, HPR, AQP7,
KSR1, AP000892.1, RTRAF, ZNF557, MND1, ISCU, IL5RA, OLIG2, UBP1, KCTD21, ZNF57, PELP1-DT, RAB5B, CD63, PYGO2, DNM2, SPPL3, CDK2AP1, SET, FRMD6, IMP3, STEAP2-AS1, XIAP, AC012485.1, ENSG00000260093,
LINC02323, MYRF, AP001178.1, RAB26, B4GAT1, FRAT2, PSMD12, NSA2, CRELD2, GNS, AL137802.2, POMT1, KDM5C, OVCA2, MST1L, ENSG00000250299, LRCH4, PHKB, TIMM8A, ZSCAN30, AP006287.2, NFXL1, KLHDC8B, ENSG00000269139, AC010761.2,
C6orf120, ENSG00000259132, DDB1, ADRA2A, ENSG00000233937, DCXR, SYCE1L, XPOT, ZEB2, NUDT16, AL008718.2, DDX54, VPS33A, ZNF787, AC134682.1, RPS27A, AC005342.1, ATL1, CCDC191, POGZ, AC087623.2, UTP18, BHLHE40-AS1, AC108142.1, BLOC1S6,
AL163953.1, BAIAP3, ONECUT2, AADACP1, CCDC127, ATP9B, TUBB2A, PDPR2P, SLC38A8, PPP1R21, EZH1, NDUFS6, MAP1S, SNRPB2, TOM1, AC116025.2, TREX1, PEPD, RRAGB, G2E3, RNA5SP324, RBM23, ZNRD2, RNF126, PCED1A,
TMEM209, LOC124900399, PNMT, IDUA, ZFP14, CPOX, DALRD3, AK1, DLX4, ENTPD3-AS1, ANKS3, WRN, MAP3K21, PAK2, TLR5, LMO7, SLK, ENSG00000280040, IL34, LINC00574, LINC01607, UBE2M, CEP85, MRTO4, LGMN,
MINDY2-DT, SLC37A2, GAS1RR, AL049796.1, ZSCAN21, KIF21A, POMT2, BEND6, ARF4, TMEM102, HSP90AA1, IL40, SULT6B1, ARRDC4, NPHP1, LINC02583, TACC3, RNU6-323P, AC087190.2, LY6G5C, MED1, AP002478.2, SLC2A9-AS1, MSRB2, RPS15,
ZNF202, ZNF20, MALAT1, TMED2, AC079313.2, POM121, SNRPA1-DT, TCTA, TP53, SERP1, BFSP2-AS1, CPEB1-AS1, ENSG00000250129, ENSG00000273171, TSGA10, PSMC2, ZBED8L, TMEM268, CABLES1, ENSG00000280440, RIMKLB, FBN2, ENSG00000235035, DNAAF4-CCPG1, PPP3R1,
SMARCA4, MIR4258, WDR46, CIAPIN1, CAMLG, ENSG00000223635, RPS29, POGK, SMC3, ZNRF3, ANKRD62, CALM2, USB1, ATAD2B, ENSG00000224358, PPM1F, ZNF529, DUS3L, ABCA2, INTS12, CAST, OGG1, ENSG00000267740, NCAM1, TBCCD1,
CYB561D2, PHKA2, AC005288.1, ISY1-RAB43, SHFL, CUEDC1, RUSF1, ATP6V1C1, BCL11B, ENSG00000256073, UBE2D4, KRTDAP, ZNF324B, ORC3, TXN2, LOC100130612, POLR2J3-UPK3BL2, NECAP1, PTPRU, RBM28, DIMT1, ENSG00000274086, SLC25A26, FMR1, ENSG00000226200,
AC004702.1, NDUFA13, AL020996.1, TMEM141, UGDH-AS1, CHMP1B, LRATD1, PYURF, ENSG00000254854, TMEM129, NPLOC4, FAM86HP, METAP1, DNLZ, NIFK-AS1, CENPF, ENSG00000196096, AC022146.2, TENT4A, CUL1, ENTPD8, NCAPH2, RHOF, PHTF1, NEMP2,
PKLR, XKR9, DNAJC5, NSG2, ERVE-5, EIF3F, PPP1R12B, HYCC2, BASP1, POLR3G, ZNF850, GLIS2-AS1, SACS, ENSG00000253603, TNFAIP3, QARS1, TXNDC12, DDIAS, AC008572.1, EIF2S3, CD320, CNOT1, NET1, STAT1, AC015849.2,
LINC00680, PISD, SNHG25, ING1, ASIC4, SLC25A5-AS1, AP3B2, TOMM5, SRRM3, AC135048.3, ENSG00000259060, TRPM7, RAB11FIP4, HLA-A, DTWD1, ENSG00000244668, ASXL2, OTULIN-DT, SPTLC1, ICE1, AIMP2, AL158152.2, CHST15, UPP2, DHDH,
AL354892.1, TMEM51-AS1, MED23, BTBD1, VRK3, ZNF286A, ZNF616, KIAA0513, FZD5, ENSG00000229291, STX18, MRPS15, ACHE, ISG20, PSMD7-DT, ZNF232, ARHGAP33, SPAG17, SNRPA1, COPZ1, LINC02831, TUBGCP5, DBNDD2, ATP6V1B2, EXOSC5,
NDUFC1, ITPRIPL2, GDPGP1, SRSF1, LAMTOR2, SPC24, H1-9P, LOC105371240, SPMIP8, LRRC4C, TMEM64, RPS6, MINDY2, AC005540.1, ICE2, SNHG16, RBM25, PPP2R5C, PURG, PGS1, FBXL20, PEX26, KBTBD2, DENND4A, TAF15,
CSNK1D, CCZ1, SOCS3, SPACA9, GATAD2A, USP12, GPI, DNM1L, NECAB2, PFAS, LINC03008, ACSL3, BRK1, EXOC5, PUS7L, STX8, CHTF18, SPTA1, BIN1, CUL7, IGF1, AC009133.2, LTA4H, PSME1, ST6GAL1,
MIXL1, ATF2, SUGCT, STK32C, MNAT1, DMXL1, AC246785.3, NOTUM, APOL2, RNMT, ENSG00000268889, NDUFAF1, BCAT2, Z82244.2, ENSG00000257489, MB, ZNF622, CASZ1, NKIRAS1, DNAJC8, ZSWIM8, AC051619.6, FSAF1, CNOT4, MIR4512,
ARL4D, LOC124902629, ZNF561-AS1, AP003068.1, COMMD7, MBNL1, SYP, ENSG00000280151, RBPMS-AS1, INKA1, ENSG00000272081, DDIT4, PYROXD1, TJAP1, KCTD15, B3GLCT, ENSG00000255104, ENSG00000229407, TICRR, SLC16A7, NAMPT, AC005342.2, H3C12, APOA1, MIR3190,
SOS2, ANAPC15, STEAP1, ZNF646, AC111149.2, SNHG11, AC026803.2, MIR1224, RBM15B, GLB1, RNF115, MZT2A, ENSG00000283619, LOC105377134, ENSG00000283189, AOPEP, ENSG00000277108, LDB1, SMPD1, HDAC4, EIF2B3, GPSM2, SERTAD1, ADGRL1-AS1, SPATA1,
UQCRQ, ABRAXAS1, RBMX, CEBPD, TRAF7, BAX, ENSG00000252192, ATM, TRAV5, TRPC4AP, ENSG00000257878, ZNF133, ENSG00000270982, RUSC1, PFDN6, BCL2L2-PABPN1, NID1, DDB2, MIR548AL, TEN1-CDK3, USP7, LIN37, AC137630.3, CNTROB, PRRC2A,
AL590787.1, ATP5MK, ENSG00000259467, MNMIP1, GCLM, KCNH1, DLK2, BMPR2, ZNF786, NEAT1, LAPTM4A, ENSG00000215790, USP24, LRWD1, HSD17B14, ENSG00000272104, STRADB, AC007991.3, ST7L, ACADM, IGHA2, DNAJA3, LEMD2, IRAK2, CRYZL2P,
CSRP2, TRAPPC9, PRKCG, LOXL4, COL8A2, NHLRC1, AC084211.1, FCF1, SLC38A9, TMEM79, RPRM, SHANK2, ETV2, IKBKB-DT, KCNQ2, HSBP1L1, PDAP1, KCNJ4, HM13-IT1, EP400P1, PAM16, ANO10, INTS4, UBQLN4, ENSG00000246877,
FGD4, RNPEPL1, C19orf53, MIR3663, SERINC4, SPNS1, FAM178B, CYP2U1, RN7SL525P, ZNF501, DIP2B, PALM3, CYP20A1, KRT15, ENSG00000279086, POLR3E, KLF3, ARRB1, TM2D2, CFLAR-AS1, EIF5, ENSG00000270578, KSR2, SMURF2, SMIM20,
RNF14, GID4, SLC6A11, LOC102724087, ENSG00000237298, NEIL3, ENSG00000230695, PXN, TPST1, PARG, CPT1B, ALDH9A1, ZNF500, LINC00881, FYTTD1, DPF2, TCF12, EGLN3, MIPEPP3, RASL10B, DNAH11, ADAM29, SYT8, RGS12, LINC01353,
RNVU1-28, BCO2, FBXO24, SLC38A4, ENSG00000253669, PLIN5, LINC03023, SEPTIN6, ZNF862, CHRNA5, MCM3AP, SMIM29, S100A13, AL158211.3, HMG20B, UBALD1, ENSG00000251151, SEC31A, TMEM250, YIPF6, FUBP3, EEF1D, RNU1-6P, FUS, ERBB3,
ZNF782, E2F1, DGKA, ZNF256, QTRT1, MIR5708, CCDC150, MEX3D, SAXO2, ZNF697, UQCC3, LITATS1, ZNF276, FOXRED2, AFDN, SH3GLB2, AKAP9, ZNF579, AC008738.1, DNAJC11, FAM151B, MCMDC2, UBB, NEK5, LOC100507053,
SLC35F2, GNL3, CISD3, PLEKHH1, PUM2, TLNRD1, BZW1, ZNF213, C1orf74, ATAD5, KANK1, ATG101, IDH3B, DNAH2, BCOR, XKR6, FBXW8, L3MBTL1, PUM1, HAGH, CASP2, PLOD2, TMEM14B-DT, PTPRS, FIGNL1,
ZNF687, EPCIP-AS1, OTUD4, ITGA9-AS1, MSANTD3, SPTB, UXT, FIGN, DNAJC24, KIAA1217, CLCN7, TAF1A, KCNIP2-AS1, HNRNPR, WDR86-AS1, MMACHC, RNF111, PSAT1, SOX6, OST4, CHMP4B, BAZ1A-AS1, ENSG00000248161, RAB8A, PHF23,
AC142472.1, MASTL, KLF16, ABLIM1, CINP, TSPAN33, ARMCX5-GPRASP2, RNF207, EHMT1, ZNF267, NOC3L, KPNA7, ZNF26, METTL5, ENSG00000186301, CHDH, TP73, EPHB4, MBD6, ENSG00000280530, ENSG00000280331, SYT14, MLLT1, PRRT1B, COX10,
MIR4519, CDK1, AL139807.1, CHIC2, SERPINA11, FANCD2, APOBEC3C, AGBL5-AS1, ZNF10, RRAGC-DT, PDCD2, ENSG00000253257, ENSG00000237494, ENSG00000264488, AC087752.3, KMT2B, LRP2, STX16, RNF26, MED9, CACNG8, ANG, EFCAB13, SSX2IP, GOLGA3,
ERCC5, ENSG00000235366, TMEM170A, CHCHD5, CORO1A, PANK2, AL132712.1, ZNF767P, ENSG00000260007, FAM131B, ENSG00000251161, SYTL1, IDH2, TIMM29, SIX5, ATP5MJ, FZD4, ENSG00000259215, AL590714.1, NUDT17, RARS2, GLIPR1L1, AP001046.1, CCDC85A, AJM1,
CCDC24, PPDPF, NMT2, TMEM87A, RBM33, ENSG00000267174, SOX2-OT, DRG2, EBNA1BP2, VASN, MIR4706, MAN2B1, SHBG, BOLA3-DT, TRMT44, TGFBR2, ENSG00000245750, GLOD5, TMEM255A, RPS6KC1, URGCP, CDCP2, ZKSCAN2-DT, NUP62CL, CORO7-PAM16,
ZNF333, RPL36, ENSG00000267002, AC074286.1, EDN1, SCG3, ENSG00000232903, RAB3GAP1, RAB4A, ARRDC2, AC103724.3, GALE, AC018761.2, ENSG00000223508, UBQLN2, ZCCHC8, BTBD10, CDK17, TEAD3, NTPCR, IQANK1, SHKBP1, SPAG9, ENSG00000256377, LHFPL5,
HNRNPM, ZFYVE26, FAIM, LINC00656, SLC25A17, LGALS8, ENSG00000251131, EXOC2, MPC1, ENSG00000177822, PCNA, SIRAL1, SCIN, TVP23B, STOML1, LINC01293, PRDM6-AS1, SNORD54, MAST4, ENSG00000260806, YY1AP1, AC111182.1, ZFAND4, PSMB3, HERPUD1,
VPS16, MAZ, TEP1, LATS1, TENT5A, AC118754.2, GCNA, RNU6-169P, ENSG00000236153, FOXA2, RPL4P6, CIMIP5, HARBI1, NR1H3, ESRRA, AL592402.1, KIFC1, SAT1-DT, DUS4L, STK40, ENSG00000267552, PIGC, NCLN, ZNF92, IFT46,
DNAJC18, BRMS1, SFPQ, BPNT2, TMEM168, ENSG00000228293, SNORD118, BRI3, MTCH2, ENSG00000170919, ANAPC10, RN7SL3, AL021878.2, CFAP68, PIGK, IRS1, LRPAP1, SPCS3, EXTL1, SNORD27, RBCK1, CAPN5, AC073046.1, EID2, OPRM1,
ALDH7A1, ENSG00000237753, PTEN, RNU6-218P, HMGN2, DDN, SLC25A1, PLGRKT, SRSF8, FARP1, TMEM50A, AL359878.1, CAPNS1, GPR35, XTBD1, PTGES3L-AARSD1, TNFAIP2, ENSG00000273154, TNRC6C, LINC01511, LRFN4, AC008763.1, EP400, RABIF, RAP1GAP,
LANCL1, ZNF606-AS1, TP53TG5, NME6, PLK1, ENY2, CNIH3, MIR1205, TM4SF1-AS1, REN, SORD, CCDC146, RPL7, NOB1, FHL3, HDAC5, GINS4, EOLA2, APOB, RESP18, FNDC11, SMIM19, MITD1, GLRX3, AP001267.2,
AFP, CD99P1, LINC02453, TMC5-AS1, CYP2R1, RABL2A, TRIM44, NRAS, RNU4-2, FRS3, TBX20, WDPCP, BROX, ZNF627, STKLD1, NCAPG2, UBR5, LIG1, PCBD2, SAP130, MAFK, ACY1, ASTL, DUSP6, ATG13,
KIAA0753, CABIN1, RNF149, ENSG00000273269, ENSG00000254140, STAT5B, DNAI7, EFHB, LOC124902769, AL360270.3, KCNE3, ILF3-DT, BEST1, ENSG00000233780, AC004832.4, C15orf40, EPG5, RAB23, DET1, RCE1, KMT2E, METTL2A, AC022706.1, CRIP2, CDC20,
MEA1, TTF1, ENSG00000184220, SUV39H1, ENSG00000277830, MRPL1, ZKSCAN3, APLP1, RUSC2, CMAS, DDX6, GNPTAB, MIR4441, CLN6, SSC5D, ENSG00000273345, AC242426.2, ALPK1, TNS2-AS1, BCRP8, ZNF487, JMJD6, SLC60A1, LINC01703, MYH9,
HADHA, DNAJC7, UGT2B7, NCAPD2, MIR4522, PURA, NDE1, ENSG00000228782, AL138831.2, MAOA, SELENOP, KCNC1, ARG2, STC2, ELOC, STAG3L3, TGOLN2, PSMC3, NR6A1, ERV3-1, GALK2, DPYSL2, ZNF821, UFSP1, MEF2C,
TOR1B, ZNF696, DENND4B, SASS6, MSMP, ENSG00000260778, MIR6081, MRPS6, ENSG00000233492, PTS, ENSG00000262583, MRPL49, SLC26A6, ODF2, USP20, UPK2, AP001972.4, ENSG00000255508, LOC107984851, UBL3, AP002433.1, C6orf47, ARHGAP32, POU4F1, PHF10,
RCC1L, SMIM14-DT, ENSG00000261092, GUSBP1, QSOX1, ENSG00000283023, CAPZA1, MIR5588, SMG6, CHEK2, AC022784.3, SF3A2, DDX19B, GXYLT1, MIR638, RCC2-AS1, DRD3, UBTD1, YY1, ADGRE3, RLN3, CTSH, TET1, NIT1, CBY1,
DOP1A, SLC19A1, CPSF2, TMEM126A, LTN1, TTC19, ACSL5, PRKAG1, CCPG1, CTNNB1, AC096920.1, AL645608.2, POLR1HASP, EGFL7, AL117378.2, RNF6, ENSG00000261220, BANF1, DSP, ARHGAP40, ASIC1, SVIP, ATF6-DT, TGILR, MARK4,
ARTN, SLC51A, PIGB, MCM8, ENSG00000255136, RND3, STX17, ENSG00000272921, ARHGAP11B-DT, USP9X, MIR607, LINC02724, MTG1, CCDC192, KIF15, ENSG00000253981, CEP295, LRRC8A, LHFPL4, TMEM183A, DST, TFRC, ZNF655, RAB39A, CHD6,
SLC26A11, DNTTIP2, AL356017.1, SMDT1, ENSG00000232334, BLOC1S5-TXNDC5, TM7SF2, TCP1, IRF2BP2, PTBP1, KIAA0319L, GUSBP11, C1orf220, PKN3, ZNF83, TRIM28, SMG7-AS1, CPSF3, ATP5PD, MFSD11, ENSG00000262304, CPAMD8, CST5, SCMH1-DT, DHX33,
ENSG00000268870, SLC6A4, FOS, RGS6, TLE6, RPS7, RUBCN, NTAN1, GYPA, LOC105372705, FAM227B, LRP10, ZNF526, CFAP43, NAE1, RAD23A, GOT1-DT, TNNT1, LINC01929, GBX2-AS1, ENSG00000141858, SRGAP1, ATG14, ENSG00000166272, NAA15
